Compound: BIBB 515
Species: Homo sapiens
Database: Probes & Drugs

Targets (4):
- LSS (lanosterol synthase): biochemical pActivity 6.69
- SHC1 (SHC adaptor protein 1): biochemical pActivity 5.55
- ERG7: biochemical pActivity 6.17
- CASD1 (CAS1 domain sialic acid O acetyltransferase 1): biochemical pActivity 5.6
